Organism: Homo sapiens
Source: Harmonizome dataset PFOCR Pathway Figure Associations 2023
Set type: pathway

Genes (10):
- TLR4 (toll like receptor 4)
- MYD88 (MYD88 innate immune signal transduction adaptor)
- IRF3 (interferon regulatory factor 3)
- JAK1 (Janus kinase 1)
- IRAK1 (interleukin 1 receptor associated kinase 1)
- TG (thyroglobulin)
- IRAK4 (interleukin 1 receptor associated kinase 4)
- TRAF6 (TNF receptor associated factor 6)
- JAK2 (Janus kinase 2)
- TLR2 (toll like receptor 2)

Set: PMC1201250__F7
Mechanism of TgHSP70 tolerance in PMs from WT mice (Pathway Figure Optical Character Recognition, )
Study: PMC1201250
Link: https://pfocr.wikipathways.org/figures/PMC1201250__F7.html
